Organism: Mus musculus
Source: miEAA, GO Annotations indirect mature

microRNAs (5):
mmu-miR-17-5p mmu-miR-1948-3p mmu-miR-223-3p mmu-miR-329-3p mmu-miR-362-3p

microRNA set: intermediate filament bundle assembly (GO:0045110)
